# ETV6 (ETS variant transcription factor 6)

Organism: Homo sapiens
Source: ChEA3 tissue library, urinary
Content: genes co-expressed with the factor in samples of this tissue

Co-expressed genes (300):
TET2, ELF1, ZFC3H1, REL, AHR, ELK4, SMAD3, PRDM2, AAK1, TCP11L2, RP11-393I2.2, RP11-274B21.1, KMT2E, NCOA3, CEMIP2, DAPP1, RP11-332O19.2, IRF2, CHD2, KMT2C, IKZF2, TRANK1, SERINC5, KLF3, HIVEP2,
NFAT5, GCSAML, FRYL, RFX7, ATP8B1, RAB11FIP1P1, TRIM38, ARFGEF1, RALGAPB, SGPL1, RP11-56B16.1, GNPTAB, ZNF217, ATOSA, RUNX1, SYNRG, RP11-274J7.3, SAMD12, AKAP13, VMP1, RNF111, ARHGAP32, DGKA, BNIP3P27, BRAF,
MARF1, RC3H1, RP11-82O19.2, HIVEP1, VPS13C, RNF19A, VCPIP1, SIDT1, LRRFIP1, RP5-1049G16.4, USP31, PIK3C2B, PPFIBP2, MAST4, BICRAL, RABGAP1L, SPATA31G1, SP100, CTNND1, ITSN2, SLFN5, LPP, RP11-420A21.1, CLEC2D, NPAS2,
TANC2, RP11-220I1.4, EP300, LHFPL2, BNIP3P42, MTCYBP3, DENND2D, RNF213, ZNF160, ERN1, AP004289.2, ARAP2, BRD10, TC2N, TSHZ2, STK38, PRDM1, TRAK1, INPP4B, ARID2, VPS13D, FNDC3B, USF3, ZNF292, FRY,
RPL7P25, TMEM165, RAPH1, SYTL4, FER1L4, SPG11, PRRC2C, MCTP2, CBLB, EHF, ABCA1, ARID1B, FOSL2, TMPRSS4, ZNF407, PARP4, RLIMP1, RP11-391L3.5, GBP2, BNIP3P10, CREB3L2, MAML3, VPS13B, LY75, BNIP3P25,
RPL9P30, RP1-37M3.8, FEM1C, TRERF1, ZNF586, KDM4C, HLA-DQA1, KNOP1P2, TMC7, NF1, RP11-793H13.12, PARP8, MRTFB, SSH1, ARPC2, NCOA2, CYB5R2, SMG1, RP11-188C12.2, USP34, SLC14A1, MAML2, TMEM154, ADGB, CD96,
ABHD2, ATF7IP, CTSS, TNFAIP2, NDUFS5P1, TMEM87B, PTBP3, NT5C2, ASH1L, CTD-2381F24.1, KMT2A, RGS17P1, DGKH, LCOR, ZNF91, BAZ2B, KIAA1217, LRRTM2, ZNF626, RP11-17E4.1, RP11-340C20.3, RP11-330L19.2, FOXP1, TNRC6B, ZNF562,
SOS1, ZNF800, CLOCK, AFF4, KB-1562D12.2, MAP3K8, RP11-1070B7.3, RP11-507K12.1, BHLHE41, SKIL, FAM174B, RPS20P31, DOCK8, ZCCHC2, RNF149, MYOF, INPP4A, RP11-162G10.1, ZNF440, CENPUP2, SH2D4A, RP11-354B3.1, CYP4Z2P, MAP3K5, OMG,
RESF1, BMPR2, LNPEP, MOB3C, NFKB1, TET3, USP3, DTX2P1, ADAD1P2, TULP4, RAB22A, OSBPL2, DOCK9, TP53INP1, RP11-488L18.4, GSDMB, GAREM1, BNIP3P8, DOCK5, CMYA5, SDR42E1, INO80D, NIPBL, SH3TC2, SYTL2,
CYP4F12, KDM3A, MTND5P32, CAP2P1, TBC1D8, CYLD, SLC68A2P, LYST, CCSER2, RP11-705C15.2, ADAM10, CROT, ZNF808, TUT7, ATXN7, RP13-104F24.1, TBX3, ADAM28, GIT2, HS3ST1, PEAK1, UBR4, EMP2, MFSD6, RP11-108A14.2,
PTPRM, ARFGEF3, ZNF836, ZNF700, ACP6, TFPI, CYP3A5, CRIPTOP5, POC1B, TPM3P9, RP11-147I3.1, PSD3, BLTP1, SCAF11, SNX33, N4BP1, NIPAL2, NPAP1, ARFGEF2, FAT1, ETV3, SLC12A6, AC007000.10, RP11-8L18.3, ZNF493,
SPIDR, AP000769.1, ZNF439, RP11-925D8.3, ZNF75BP, NADSYN1, ZNF66, SLC25A39P1, KDM7A, SETX, RELCH, USP15, SPRED2, PIK3CG, IKBKB, RFFL, KLF5, TXLNGY, C3orf52, ZNF846, GPR18, RPL37P1, SPDYE16, ST3GAL5, MTCO1P11
